Gene set: positive regulation of fc receptor mediated stimulatory signaling pathway
Species: Homo sapiens
Database: Harmonizome dataset GO Biological Process Annotations
Description: Any process that increases the rate, frequency or extent of the Fc receptor mediated stimulatory signaling pathway. The Fc receptor mediated stimulatory signaling pathway is a series of molecular signals generated as a consequence of a the binding of the Fc portion of an immunoglobulin by an Fc receptor capable of activating or perpetuating an immune response. The Fc portion of an immunoglobulin is its C-terminal constant region. (Gene Ontology, GO_0060369)
Link: http://amigo.geneontology.org/amigo/term/GO:0060369
Set type: biological process
Association: gene-biological process associations from curated gene annotations
Measurement: association by literature curation

Genes (2):
CD226, LYN
